regulation of opsin-mediated signaling pathway
Gallus gallus, Gene Ontology annotations

Any process that modulates the frequency, rate or extent of opsin-mediated signaling.

Identifier: GO:0022400
Synonyms: regulation of rhodopsin mediated signaling pathway; regulation of rhodopsin mediated signalling
Parent terms: is a regulation of G protein-coupled receptor signaling pathway; is a regulation of response to external stimulus
Regulates: regulates G protein-coupled opsin signaling pathway
Child terms with annotated genes: negative regulation of opsin-mediated signaling pathway (2)
Aspect: biological process
Evidence codes: IEA electronic annotation

Genes annotated directly (1):
- SLC24A1 (solute carrier family 24 member 1): involved in, IEA

Further genes annotated to more specific terms (2):
- ARR3 (arrestin 3)
- GRK7 (G protein-coupled receptor kinase 7)
